hydro-lyase activity
Xenopus tropicalis, Gene Ontology annotations

Catalysis of the cleavage of a carbon-oxygen bond by elimination of water.

Identifier: GO:0016836
Parent terms: is a carbon-oxygen lyase activity
Child terms with annotated genes: aconitate hydratase activity (3); carbonate dehydratase activity (19); cystathionine beta-synthase activity (1); enoyl-CoA hydratase activity (10); fumarate hydratase activity (2); methylglutaconyl-CoA hydratase activity (1); phosphopyruvate hydratase activity (3); porphobilinogen synthase activity (1); pseudouridylate synthase activity (1); uroporphyrinogen-III synthase activity (1); 4-alpha-hydroxytetrahydrobiopterin dehydratase activity (2); GDP-mannose 4,6-dehydratase activity (1); dTDP-glucose 4,6-dehydratase activity (1); urocanate hydratase activity (1); cyanamide hydratase activity (1); (3R)-hydroxyacyl-[acyl-carrier-protein] dehydratase activity (1); glyoxalase III activity (1); methylthioribulose 1-phosphate dehydratase activity (1); ATP-dependent NAD(P)H-hydrate dehydratase activity (1); D-glutamate cyclase activity (1); L-fuconate dehydratase activity (1); trans-L-3-hydroxyproline dehydratase activity (1); hydroperoxy icosatetraenoate dehydratase activity (2)
Aspect: molecular function
Evidence codes: IBA biological aspect of ancestor; IEA electronic annotation; ISS sequence or structural similarity

Genes annotated directly (7):
- echdc3 (enoyl-CoA hydratase domain containing 3): enables, IBA
- tgds (TDP-glucose 4,6-dehydratase): enables, IEA
- enosf1 (enolase superfamily member 1): enables, IEA; IBA
- ca10 (carbonic anhydrase X): enables, IBA
- ca11 (carbonic anhydrase XI): enables, IBA
- l3hypdh (L-3-hydroxyproline dehydratase (trans-)): enables, ISS; IEA; IBA
- naxd (NAD(P)HX dehydratase): enables, IEA

Further genes annotated to more specific terms (49):
aco1, aco2, alad, apip, auh, ca1, ca12, ca13, ca14, ca2, ca3, ca4, ca4.2, ca5a, ca6, ca7, ca8, ca9, cbs, cfh, dglucy, echdc2, echs1, ehhadh, eno1,
eno3, eno4, fasn, fh, gatd1, gmds, hacd1, hacd2, hacd3, hacd4, hadha, hsd17b4, ireb2, LOC100485794, LOC100496280, LOC116406730, pcbd1, pcbd2, ptgis, sh2d3c, tbxas1, uroc1, uros, XB5797209
